Gene list: night blindness
Species: Homo sapiens
Database: Harmonizome dataset HPO Gene-Disease Associations
Link: http://compbio.charite.de/hpoweb/showterm?id=HP:0000662
Set type: phenotype
Association: gene-phenotype associations by mapping disease genes to disease phenotypes
Measurement: association by data aggregation

Genes (140):
AIPL1, USH1C, GNAT1, OAT, PEX1, TOPORS, CA4, NMNAT1, PRPF3, PRPF6, LRAT, MT-CO2, HARS1, PCDH15, MYO7A, RPGRIP1, RP9, ADGRV1, KLHL7, BEST1, RPE65, MT-ND5, PEX11B, ADAM9, CNGA1,
PEX16, EYS, ARL6, RDH5, ZNF513, RAX2, MT-TF, MT-TQ, PRPF31, OFD1, TULP1, RHO, SPATA7, IDH3B, WHRN, SAG, TTC8, NRL, CIB2, FSCN2, IMPG2, MT-TW, HSD3B7, MT-ND4, IMPDH1,
GRK1, SNRNP200, CNNM4, USH1G, OPN1LW, PRPF8, KIZ, C1QTNF5, MT-ND1, GPR179, MT-TS2, MAK, MT-TL1, MT-CO1, CLRN1, CRX, TTPA, DHDDS, KCNV2, PEX12, TUB, CABP4, NEK2, PEX3, PDE6A,
PROM1, CYP4V2, OPN1MW, PEX13, HBB, PDZD7, MERTK, MT-CO3, RIMS1, PEX26, GRM6, PEX6, CDHR1, UNC119, STIM1, LRIT3, PEX14, FAM161A, POC1B, GUCY2D, PEX5, CACNA2D4, PRPF4, RP2, SEMA4A,
RGR, NR2E3, MT-ND6, PEX10, GUCA1B, RPGR, MT-TH, PITPNM3, PRPH2, PCARE, ABCA4, IFT172, CACNA1F, RDH12, USH2A, CRB1, ARL2BP, PRCD, PEX19, CDH23, RLBP1, CHM, SLC7A14, RAB28, PDE6B,
GUCA1A, TRPM1, PHYH, ROM1, NYX, CERKL, CFAP418, MT-TS1, PDE6G, RP1, RBP3, MVK, PDE6H, CNGB1, PEX2
